Disease: spondyloepimetaphyseal dysplasia, Li-Shao-Li type
Species: Xenopus laevis
Database: Alliance of Genome Resources disease annotations
Description: A spondyloepimetaphyseal dysplasia that is characterized by childhood-onset defective skeletal development, including disproportionate short stature with relatively short lower limbs, limited joint flexion, premature osteoarthritis-like changes in weight-bearing joints, and low bone mass and that has material basis in heterozygous mutation in the CCN2 gene on chromosome 6q23.
Identifier: DOID:0051046
Synonyms: SEMDLSL
Parent terms: is a spondyloepimetaphyseal dysplasia
Evidence codes: IEA electronic annotation

Associated genes (2):
- ccn2.S (cellular communication network factor 2 S homeolog): implicated via orthology, IEA based on CCN2 (Hsa)
- ccn2.L (cellular communication network factor 2 L homeolog): implicated via orthology, IEA based on CCN2 (Hsa)
